Disease: mitochondrial DNA depletion syndrome 18
Species: Rattus norvegicus
Database: Rat Genome Database disease ontology annotations
Description: A mitochondrial DNA depletion syndrome characterized by early onset progressive weakness, atrophy of the distal limb muscles, and multiple mitochondrial oxidative phosphorylation deficiencies that has material basis in homozygous mutation in the SLC25A21 gene on chromosome 14q11.3.
Identifier: DOID:0070449
Synonyms: MTDPS18; SLC25A21-RELATED CONDITION
Parent terms: is a autosomal recessive disease; is a mitochondrial DNA depletion syndrome
Evidence codes: ISO sequence orthology

Genes annotated directly (1):
- Slc25a21 (solute carrier family 25 member 21): ISO from OMIM; ISO from ClinVar PMID:25741868
